Inborn renal aminoaciduria
Homo sapiens, Enrichr library Rare Diseases AutoRIF ARCHS4 Predictions

Set type: genes associated with a disease
Resource: https://amp.pharm.mssm.edu/geneshot/

Genes (200):
AADAC, ABCG2, ABCG8, ACADS, ACADVL, ACE, ACE2, ACSL5, ACY1, ADAMDEC1, ADGRG7, ADH1C, AGXT2, AKR7A3, ALDH4A1, ALDOB, AMN, ANPEP, AOC1, APOA4, APOBEC1, APOC3, AQP2, ARHGEF16, ASS1,
ATP1A1, BAIAP2L2, BHMT, BTNL3, BTNL8, C11orf86, C17orf78, C1orf115, C8A, C8B, CCL15-CCL14, CCL25, CDH16, CDH17, CDHR2, CDHR5, CDX1, CDX2, CERS2, CES2, CFB, CGN, CHP2, CLCA1, CLCNKA,
CLDN15, CLDN7, CLRN3, CLUH, CMBL, CNDP2, CPO, CREB3L3, CUBN, CYP2C18, CYP2C9, CYP2J2, CYP4A11, CYP4F12, CYP4F2, DEFA5, DEFA6, DGAT1, DHRS11, DPEP1, DPYS, EGF, EIF4G1, ENPEP, ENTPD5,
ENTPD8, EPCAM, EPS8L2, EPS8L3, ESRRA, FABP2, FABP6, FBP1, G6PC1, GBA3, GJB1, GLYAT, GLYCTK, GNA11, GPT, GUCA2A, GUCA2B, GUCY2C, HAO2, HHLA2, HKDC1, HNF4A, HNF4G, HSD11B2, ISX,
ITIH1, ITLN2, KCNJ1, KCNK5, KHK, KIAA2013, KNG1, LONP1, MALRD1, MAOA, MAT1A, MEP1A, MEP1B, MGAT4B, MISP, MOGAT2, MOGS, MST1L, MTARC2, MTTP, MUC13, MUC17, MUC3A, MYO1A, MYO1D,
NAALADL1, NAT2, NAT8, NHERF4, NR1H4, NR1I2, NUCB1, OTC, P4HB, PBLD, PCK1, PCK2, PCYT2, PEPD, PHGR1, PLA2G12B, PLCB3, PLEKHG6, PLG, PLS1, POR, PRAP1, PRR15L, PRSS8, PTPRH,
RBP2, REEP6, RETSAT, RP11-400G3.5, SEC16B, SELENOP, SEPHS2, SHMT1, SI, SLC10A2, SLC13A1, SLC13A2, SLC15A1, SLC17A4, SLC23A1, SLC25A10, SLC27A4, SLC28A1, SLC2A2, SLC34A1, SLC34A3, SLC39A14, SLC39A5, SLC46A3, SLC4A2,
SLC51B, SLC5A1, SLC5A12, SLC5A9, SLC6A19, SLC7A9, SLC9A3, SULT1A2, SURF4, TM4SF20, TMEM176A, TMEM253, TMEM37, TMEM82, TMIGD1, TSPAN8, TST, TUBAL3, UGT2A3, UGT2B7, UNC5CL, USH1C, VIL1, XPNPEP2, ZDHHC5
